Organism: Homo sapiens
Source: Harmonizome dataset GO Molecular Function Annotations 2023
Set type: molecular function
Association: gene-molecular function associations from curated gene annotations
Measurement: association by literature curation

Genes (16):
HK1 IGHM JCHAIN NLRP3 NOD1 NOD2 PGLYRP1 PGLYRP2 PGLYRP3 PGLYRP4 REG1A REG1B REG3A REG3G RNASE7 TLR2

Gene list: peptidoglycan binding
Interacting selectively and non-covalently, in a non-covalent manner, with peptidoglycan, any of a class of glycoconjugates found in bacterial cell walls. (Gene Ontology, GO_0042834)
Link: http://amigo.geneontology.org/amigo/term/GO:0042834
